# positive regulation of activated CD8-positive, alpha-beta T cell apoptotic process

Organism: Bos taurus
Source: Gene Ontology annotations
Aspect: biological process
Evidence codes: IEA electronic annotation

Any process that activates or increases the frequency, rate or extent of activated CD8-positive, alpha-beta T cell apoptotic process.

Genes annotated directly (1):
- CD274 (CD274 molecule): involved in, IEA

Identifier: GO:1905404
Synonyms: positive regulation of activated CD8-positive, alpha-beta T lymphocyte apoptotic process; positive regulation of activated CD8-positive, alpha-beta T-cell apoptotic process; positive regulation of activated CD8-positive, alpha-beta T-lymphocyte apoptotic process; up regulation of activated CD8-positive, alpha-beta T cell apoptotic process; up regulation of activated CD8-positive, alpha-beta T lymphocyte apoptotic process; up regulation of activated CD8-positive, alpha-beta T-cell apoptotic process
Parent terms: is a positive regulation of T cell apoptotic process; is a regulation of activated CD8-positive, alpha-beta T cell apoptotic process
Regulates: positively regulates activated CD8-positive, alpha-beta T cell apoptotic process
